Set: MP:0003271 abnormal duodenum morphology
Species: Mus musculus
Database: Enrichr library MGI Mammalian Phenotype 2017
Set type: genes associated with a phenotype

Genes (16):
Shh, Lipa, Ihh, Ireb2, Kl, Smad4, Pitx2, Pdx1, Manba, Cdkn1c, Nkx2-3, Pcsk1n, Spink1, Mnx1, Epcam, Runx1t1
